maintenance of Golgi location
Bos taurus, Gene Ontology annotations

Any process in which the Golgi is maintained in a specific location within a cell and prevented from moving elsewhere.

Identifier: GO:0051684
Synonyms: maintenance of Golgi apparatus localization; maintenance of Golgi body localization
Parent terms: is a Golgi localization; is a maintenance of organelle location
Aspect: biological process
Evidence codes: IBA biological aspect of ancestor; IEA electronic annotation; ISS sequence or structural similarity

Genes annotated directly (2):
- ARHGAP21 (Rho GTPase activating protein 21): involved in, IEA
- TBCCD1 (TBCC domain containing 1): involved in, ISS; IBA; IEA
